PD168236
Homo sapiens, Probes & Drugs

Targets (4):
- EGFR (epidermal growth factor receptor): covalent; biochemical pActivity 9.06
- ERBB2 (erb-b2 receptor tyrosine kinase 2): biochemical pActivity 8.14
- HDAC2 (histone deacetylase 2): biochemical pActivity 6.92
- HDAC1 (histone deacetylase 1): biochemical pActivity 6.54
